Organism: Canis lupus familiaris
Source: Gene Ontology annotations
Aspect: molecular function
Evidence codes: IBA biological aspect of ancestor; IEA electronic annotation; ISS sequence or structural similarity

Genes annotated directly (4):
- APOB (apolipoprotein B): enables, IBA; IEA
- APOE (apolipoprotein E): enables, ISS; IEA
- LRPAP1 (LDL receptor related protein associated protein 1): enables, IEA; IBA
- MESD (mesoderm development LRP chaperone): enables, IBA; IEA

Genes annotated directly: enables, IEA (12):
CRP, CLTC, LDLRAP1, DKK1, APOA5, LANCL1, APBB3, CLU, ANKRA2, AP2A1, DNAJA1, SNX17

GO term: low-density lipoprotein particle receptor binding
Binding to a low-density lipoprotein receptor.
Identifier: GO:0050750
Synonyms: LDL receptor binding; low-density lipoprotein receptor binding
Parent terms: is a lipoprotein particle receptor binding
